# abu-11

Organism: Caenorhabditis elegans
Source: WormEnrichr library PPI Hubs BioGRID 2018
Set type: interaction partners of the named gene

Genes (35):
- abu-1 (Activated in Blocked Unfolded protein response)
- abu-11 (Activated in Blocked Unfolded protein response)
- abu-15 (Activated in Blocked Unfolded protein response)
- abu-8 (Activated in Blocked Unfolded protein response)
- appg-1 (Activated in Blocked Unfolded protein response;Cysteine rich repeat-containing domain protein)
- arle-14 (ARF7 effector protein C-terminal domain-containing protein)
- clik-1 (Calponin-like protein OV9M)
- col-106 (Nematode cuticle collagen N-terminal domain-containing protein)
- cyn-7 (Peptidyl-prolyl cis-trans isomerase 7)
- far-2 (Fatty-acid and retinol-binding protein 2)
- gla-3 (C3H1-type domain-containing protein)
- gpi-1 (Glucose-6-phosphate isomerase)
- gtbp-1 (Ras GTPase-activating protein-binding protein gtbp-1)
- hpo-34 (Protein kinase domain-containing protein;ZM domain-containing protein)
- idpp-3 (Intrinsically Disordered Protein, expressed in Pharynx)
- K02D3.2 (START domain-containing protein)
- lys-1 (Lysozyme-like protein 1)
- lys-8 (LYSozyme)
- mig-6 (Papilin)
- ndk-1 (Nucleoside diphosphate kinase)
- pdhb-1 (Pyruvate dehydrogenase E1 component subunit beta, mitochondrial)
- phat-4 (ShKT domain-containing protein)
- pqn-54 (Prion-like-(Q/N-rich)-domain-bearing protein)
- pqn-71 (Prion-like-(Q/N-rich)-domain-bearing protein)
- rpl-37A (Large ribosomal subunit protein eL43)
- rps-4 (Small ribosomal subunit protein eS4)
- rps-9 (Small ribosomal subunit protein uS4)
- ruvb-1 (RuvB-like 1)
- T04C9.1 (Rho GTPase-activating protein 26;SH3 domain-containing protein)
- T22F7.5
- ubc-1 (Ubiquitin-conjugating enzyme E2 1)
- W03G1.5 (PB1 domain-containing protein)
- Y39B6A.1 (Histidine-rich glycoprotein-like)
- Y69H2.3 (Follistatin-like domain-containing protein;TIL domain-containing protein)
- zyg-8 (Serine/threonine-protein kinase zyg-8)
